Organism: Homo sapiens
Source: Harmonizome dataset ENCODE Histone Modification Site Profiles
Set type: histone modification site profile
Association: gene-histone modification site profile associations by modification of histone near gene in cell line
Measurement: histone DNA-binding by ChIP-seq

Genes (2163):
ARCN1, ABTB1, MRNIP, AURKB, AKIRIN2, ABCA7, CDIP1, BBS5, ASRGL1, CEP295, CCDC89, BRWD1-AS1, CCDC15, ATXN2, CFAP97D1, C1QL3, BRPF1, CCP110, ALOXE3, CDC14A, APOBEC3G, ABHD17A, APBB2, ARPC5, AKR7L,
C7orf25, ACVR2B, BCKDHB, ACTR2, CD14, ADAMTS8, CENPK, ATP11B, ALG6, ASB13, CD40, ANKRD63, BAG5, C22orf15, CATSPERD, B3GAT3, ANAPC4, CEP135, CCDC160, C6orf120, CARD6, ANO4, ARAF, CDK7, ARL6IP6,
CD200, ACLY, BOLA3, CDK17, CCDC25, CBR4, ALS2, ANKRD52, BLOC1S1, ATP13A1, KCNJ5-AS1, AMN, ARHGAP26, APBA1, CCDC18, ACTC1, BNIP1, CCDC77, AXL, AGAP1, AAMDC, ARHGAP22, CEP19, ALPL, ARHGAP11B,
ANKRD37, CD320, ADAMTS20, C1orf35, ARL5B, ABCD4, AXIN1, AARSD1, BRF1, ANXA6, ACO2, APOL2, BLVRB, B4GALT3, C12orf56, BRAP, BEAN1, ANGEL1, BORCS6, ADI1, IHO1, AMMECR1L, AFAP1, BBS12, ANKLE1,
C3orf80, ANKS6, ACAP2, TCIM, VXN, AP1AR, CCNE2, CCNH, ATP6V1A, CAMK2D, BMS1, CARS2, ACOX2, CASP12, CDK19, PRMT2IP, ALX1, AKR7A3, BRAF, BEND6, KYAT1, BICDL1, ARPC4, CDADC1, ARHGEF25,
AGA, BTG4, CASKIN2, AGTPBP1, C2orf68, APRT, AGBL3, ALCAM, ACBD6, LY6S-AS1, ARNT2, BMPER, CCNJ, ADA, CA7, ACKR3, ATP6V1B2, ANKRD20A5P, BMPR2, FAM241A, TMEM268, ANKRD6, ASCC2, ATAD1, CCDC169,
MAPDA, CCDC51, CDK5RAP2, ADCY4, BTBD9, ABCC6, ARHGAP5-AS1, ARHGEF17, ATG3, BCL2L11, BAIAP2, CAMTA2, ARPC5L, ADGRV1, ANKRD36B, CACNA1S, ARGLU1, ANAPC1, C3orf38, CDC5L, CDK13, BBX, C3orf62, EMSY, ANPEP,
ARHGDIA, ADPGK, ABL2, ATP8A1, AARS1, CFAP119, CCDC71L, BIRC5, CCDC81, C5orf24, C1orf52, ACY1, AKAP9, ADAMTS1, CBR1, CCDC122, BUB3, ACSF3, CAB39, B4GALNT2, IFTAP, B3GALNT1, BROX, C1RL-AS1, PRXL2C,
C5orf52, BTN3A3, BBOF1, ANKEF1, INTS15, BACH2, ACTR3C, AJM1, B4GALT1, AJAP1, CCDC39, BTG2, CDV3, CAMLG, ABHD14A-ACY1, CEP131, CALM1, BIK, ATF6, ATG2B, ANKIB1, CAPG, ATG9A, ARHGEF1, CAPN2,
CDC42EP4, CFAP161, ACP2, AKAP1, C6orf89, ALK, BRME1, CDNF, ALDH16A1, ACAP3, CDC27, CCSER2, ABHD5, AKT1, CBL, ARL9, ATG4B, ADSL, CENPI, ODR4, ADGB, ANGPT1, AP3D1, ANKRD39, CDC34,
BAHCC1, ATF6B, RIOX1, AHCY, AGO4, BARHL1, CALB1, ADCY5, ARIH2OS, ANKRD20A3P, BTG1, MACIR, ADPRS, B3GALT6, ANGPTL2, ASB7, CFAP107, C6orf141, CBLN3, TEDC1, CALHM2, CASZ1, CDC20B, ACO1, BAG1,
ANKS3, BDNF, CCDC57, BMPR1B, MTNAP1, JHY, AEBP2, ANKRD17, BAP1, CDK11A, ARRDC1-AS1, CACNG8, CD302, BEX2, AFG3L1P, CFAP184, ARL4A, CCAR2, ARMH1, AUNIP, TMEM266, ADAMTSL1, CCDC85C, ARMC7, CCNDBP1,
CCDC185, C20orf96, HAPSTR1, CD276, ACADVL, KYAT3, APAF1, AHCYL2, C1D, ACSS1, ARF3, ARHGAP19, CCBE1, CCDC121, CHLSN, ATP6V1C2, ADAMTS17, CAMTA1, ACTR3B, SAMTOR, ABCB6, NDUFAF8, ANKRA2, CIMIP6, C1orf21,
CAPRIN2, ACOT2, ATP5F1B, ARVCF, CDCA7, BTBD7, CALY, ATXN3, ARL5A, ACVR1B, CALCOCO2, AMER1, CDC42BPA, SMIM29, ARK2N, CCDC138, ARSA, ASB1, ANKMY1, ATOH7, CDKN1A, ASXL3, C15orf40, ADAT3, ARFGEF2,
ARV1, PEX39, AFMID, BET1, ANAPC5, ADGRB2, CDK1, CACNB4, LINC02875, C19orf48P, FIRRM, C18orf32, BUB1, SLIRP-OT1, CCDC124, CDC123, ADGRL2, CALU, ABHD8, EPOP, C22orf39, ALG5, ABI2, CFAP68, CAPN1,
ABTB2, CAMSAP1, C3orf36, ARMC9, ADAMTS9-AS2, ATRX, CDKN1B, FAAP20, ALDOA, BCL6B, APOBEC3F, ADAP2, ARMC6, ARF4, ANAPC13, BSCL2, SPINDOC, TMEM267, DMAC2, CBLB, C19orf73, AFG3L2, AK2, C1orf94, ALG14,
ANAPC11, ARF6, BAZ2B, ADAT2, CCDC157, ACSS3, ADPRM, CCDC149, AGPAT1, VPS35L, AASS, AKR7A2, PHAF1, CFAP263, ANKHD1, BRD3, CARINH, BOD1, ATP5F1E, ATP10D, ARID3B, CIMIP5, ARL6IP5, ARTN, ADRA2A,
B4GALNT1, ATXN7, CENPC, ABCG2, CDKAL1, ARHGEF40, ARHGEF6, C2CD2L, B3GALT5-AS1, ARHGEF2, ATP2B4, BKGD, ASH2L, ATXN1, AP1S1, ABCC5, ANK2, BRPF3, CDK11B, ANKRD35, HROB, ARFGEF3, BRSK2, APOC1, AGMAT,
APTX, ADHFE1, ATPAF2, C1orf50, APEX1, BUB1B, CDKN2B, VPS50, CDC37L1, C11orf65, ADAMTS12, ACYP2, PEAK3, CEP112, CCNJL, ADCY8, BBS2, AATF, ASCC3, ATG13, CCT8, ATPAF1, BAG2, QTGAL, ATP13A2,
CEP120, ODAD1, CCDC169-SOHLH2, ALOX12, AXIN2, ATAD2, CYBC1, ANKRD44, ARPIN-AP3S2, ACAT2, GRK2, AHCTF1, BHMT2, BASP1, AK3, CENPL, ARMC10, BCLAF1, CDCA2, AAAS, BEX4, AUH, FAM174C, ARL13B, CAPN15,
C1QL1, CA8, BLOC1S5, BFSP1, ATOH8, ANTXRL, CCNI, BRINP2, BLM, BANP, BACE2, ALKBH8, AFAP1L2, CACUL1, AKR1B10, AMOTL1, ABHD18, ADD2, CARD16, ACTB, C8orf34, CEP104, BANK1, AIG1, ALDH3A2,
ANLN, PIERCE1, ACTN4, ARID2, C8orf44-SGK3, CENPS, ADK, AADAT, CCNC, ARL14EP, BST1, CFAP20DC, CBFB, AGBL2, ACTL6A, BACE1, ACTN1, CENPB, BBS10, BRINP1, LINC02693, ALDH4A1, ARAP2, COQ8A, ALG10B,
CDK14, BCAT2, C3orf18, CCDC170, AGPAT3, AURKA, AIDA, APMAP, ADGRF3, CENPS-CORT, C12orf75, ALDH3B1, BPHL, ALDH6A1, CD151, BICD1, ADGRL4, CCNB1IP1, CDR2L, CCDC87, C2orf42, CACNG6, B3GNT8, ATP1A1, ARAP3,
AKTIP, ALKBH3, S1PR3, AMIGO2, CACNA1D, ACOT11, ADCY1, CASC15, CPAP, APP, B9D1, CENPT, CALR, CDK4, C1QTNF2, CCDC142, AKR1B15, ARL6, BRAT1, ADAM23, ARID3A, ALKBH6, ADAMTS15, BAIAP2L1, ARSG,
CDH18, ACTRT3, BRD7, BRF2, AKNA, ATOH1, APOBEC3D, ADNP2, CDC40, ARHGAP18, CDKL1, BRI3BP, CCNYL1, ASB8, ABTB3, CAND1, YJU2B, CCZ1, BPGM, CCDC150, CBFA2T2, ASH1L, CASP3, CBARP, BLMH,
ARHGAP42, ADAMTS2, CBX6, AK7, C2orf69, ANKRD11, AMER2, ANKRD20A2P, ADORA2B, CCDC42, ABT1, BCAS2, CAMKK1, C1orf115, ABCB7, BCL2L10, CDK5R2, ARL2, TWNK, CA3, ANP32E, ATG16L1, BYSL, AHDC1, ALG1,
ANXA2R, ACTA2, GPAT4, ABRACL, SHFL, LINC02908, ATF3, BLOC1S4, APOD, CCDC178, ABCA17P, BTN1A1, DNAAF9, AP1B1, BDNF-AS, FAM241B, ATP6V1G1, ATF4, AVL9, ATP5MJ, ANXA5, ABL1, BORCS7-ASMT, AIRIM, CCNA1,
C1orf174, ADGRL1, BDKRB2, AP1G2, C15orf61, ANO6, CAPRIN1, ASB16-AS1, ANKRD13A, CCDC110, BRI3, ATP5F1D, ARMC2, CAAP1, CCDC163, KICS2, BRWD1, BABAM1, CD83, CD82, C1orf216, ADAMTS3, C16orf86, ADORA2A-AS1, CCT7,
ADGRA2, C9orf72, CALD1, AHNAK, CCPG1, APCDD1, AZIN1, APBB3, ACAT1, CCDC102B, ARHGEF28, CBLN2, CCDC171, BLZF1, ADRA1A, CAPN10, CDC25C, ADAM9, AKAP13, ALDH18A1, ARFGAP2, CFAP73, C6orf132, ACER2, BMP1,
CCNE1, CYREN, NKAPD1, ARHGAP5, CEP164, AMIGO3, CABLES1, CFAP410, AGPAT4, APOL1, ALG8, CCDC69, AGL, CDC37, ARMCX3, ATRIP, BBS1, ACHE, BARX1, BARX2, BRCA1, ASTN2, ANKDD1A, BCL2L2, CDK10,
AGO1, APOBEC3C, CCNK, BCO2, ASTE1, ABHD4, CDH3, APH1B, C17orf107, CEP162, CEP250, ATG4A, ANO3, ATAD5, ADAT1, CASP7, C14orf132, ARHGAP12, ANO8, ASGR1, AAR2, ARMCX6, APH1A, CCDC88A, CDKL5,
APPBP2, C2orf76, AGAP11, C3orf70, ANKRD33, AHNAK2, CDAN1, AOPEP, C11orf68, ALDH1B1, BMP8A, BSDC1, BEX5, BDH2, BCAR3, B3GNT1, FIMP1, ACSL1, HPF1, CC2D2A, ARFIP1, ATL3, CCT6A2P, ANXA2, CCDC59,
ARHGEF11, ACVR2A, AFF1, AR, CAPNS1, AGTR1, ASB6, AP3S1, ABR, BTN3A1, ATP5ME, ATF5, AGPAT2, CCDC85A, ATL1, ATXN7L3B, BLOC1S1-RDH5, BBC3, B3GALT4, ASPSCR1, BCDIN3D, CACHD1, AHSP, ARNT, CDK2AP2,
CFAP300, CCDC102A, ACAN, CCDC13, BAX, ATP5MC1, ABCA11P, CENPN, BEST4, AMPH, AMPD3, ANP32B, COXFA4L3, ATMIN, BDKRB1, CAPS2, C14orf39, ARMC5, C1RL, CCT4, C1QTNF1, ANK3, CCDC127, AKAP12, CDKN2AIP,
NOPCHAP1, CCDC90B, ZNG1B, CD55, MCUB, ANKRD28, ACTR8, ATP5MF, TRMO, LINC02897, BECN1, AP4S1, ABCC10, CCNO, AKAP8, CHCT1, CEBPG, CCDC63, CDH11, AKIRIN1, ADRB1, BOC, C12orf42, ODAD3, ACD,
CCR10, ASB3, CACNB1, AACS, CEMP1, CDKN2D, APOA1, CDS2, DRC2, ACOT4, ATP6V0E2, SLF1, CASP9, C8orf33, ACSL4, CCT3, CAMK1D, CDC7, CEP44, CCDC85B, ABI1, CEBPA, TMEM250, CD109, BOK-AS1,
ACSL3, CACNB3, CDKN2A-AS1, CCDC7, C11orf24, ASF1A, B4GALT5, CCT2, CLBA1, ARHGEF26-AS1, BANF1, BCAP31, C8orf48, AQP3, CD248, ARFGAP3, ACTN3, C5orf22, AKR1B1, AK4, ATP5F1C, C8G, ATXN2L, ABLIM1, ATF1,
ADGRA3, BRD8, CCDC144BP, LINC02817, ACADS, AP2A2, LTAP1, FAAP100, CALM3, ABCC3, AP3B2, CCDC61, AJUBA, CRYBG1, CDT1, ATP11A, ABHD12, ABCE1, NAXE, ALG11, WDCP, GRK3, AP5Z1, BCR, CASK,
AKR1C1, ARF5, FAAP24, ABI3BP, CENATAC, ACOT12, CCDC32, CA12, ANGPTL5, BMP3, ATP8A2, BMAL1, CASP4, CARF, ABCB4, ARL2-SNX15, ADIPOR2, C11ORF48, CAP2, AURKC, BCL7B, ARRDC1, CC2D2B, ATRAID, CASC2,
CA2, ARMC8, TRIR, ARHGEF7, ARHGEF9, CAMK2G, ADAM12, ADAM15, SNHG32, ATP10A, ACTL10, AGPAT5, APOO, CCDC22, APBB1IP, ANKRD54, RPP38-DT, CCDC28A, NICOL1, ADPRH, BRSK1, REX1BD, AMZ2P1, APBA3, MTRES1,
ALYREF, ABCD2, CDC6, CDO1, BICC1, ALKBH1, CCNA2, LINC01621, BRCC3, ABAT, ARFGEF1, ATP6AP2, BOD1L1, C1R, VMA22, ASPN, ARFIP2, ABCF2, ASXL1, UQCC6, AREL1, CCDC174, CCDC9B, ATOX1, CATSPERG,
CDH4, C8orf44, C4orf36, ADSS2, GON7, AMPD2, ATP6V0C, ADGRB3, CENPF, ARHGEF37, C2CD5, CABCOCO1, CBX5, ANKRD42, C18orf54, ADAMTS14, SNHG28, AIP, CDKL2, CCDC93, ARHGAP20, CCDC12, CDC42EP2, RIMOC1, CD160,
AAK1, CC2D1B, XTBD1, AMN1, BNIP3L, ANO2, ARHGEF10, BLCAP, CDH8, BAZ1A, AANAT, CARNMT1, POPDC1, BCAS3, CDHR2, ASIC1, C8orf58, C1orf74, BCL2L13, TLE5, ASF1B, CCNG1, ADCK5, AAMP, C11orf58,
ARHGAP23, CEP57, ATP5F1A, BTD, BSG, ANKRD18A, ATP9A, ABHD11, AGGF1, FERRY3, ALDH1L2, BIRC2, C2CD3, CCNL2, FSAF1, CCDC50, AHSA1, ANXA4, CALCOCO1, ARAP1, ANKRD13D, BTN2A2, ANKRD40, ABHD17B, AGPS,
BRINP3, BMAL2, RTL10, APIP, C1orf54, RTRAF, ARMCX5, ARF1, AMIGO1, CD38, ATP2A2, ATE1, ANKRD19P, CD44, CDK9, BIRC3, ADCY3, ANGEL2, CDH24, C1orf220, CCM2, BIN3, ATP8B2, ARSK, CARM1,
CLMB, C1orf198, ABCA1, BTAF1, BNIP2, ABCD1, ADAM22, HDIP1, ATP2A1, BST2, B4GALNT4, AMD1, ARSJ, CDH10, AP5M1, CD63, ADIRF, CAMKK2, BICD2, ZNG1E, AP2M1, BLOC1S6, API5, CCNL1, ACVR1,
ARID4A, C17orf75, ATP6V0CP3, ATM, ADH1B, C10orf53, CZIB, AGO2, ARL6IP1, CASP10, CADM1, ATRNL1, AK1, MAIP1, AEN, AMOTL2, C9orf40, LINC02872, ASAH2B, ANXA3, APBB1, ALAS1, ARIH1, CAV2, C11orf87,
CABYR, ADCY9, DNAAF19, CENPE, BRIP1, CD9, ADAMTSL5, ARHGDIB, ATP6V1G2, ASAH1, BCAM, ADAMTS6, CENPU, CAMKMT, BEST1, CADM4, C11orf91, ATP1B3, LINC03042, AIMP2, INSYN1, BOLA1, ANKRD26, ARL16, ANKRD34A,
C1QL4, ANKRD24, BAZ1B, ADAM33, ABHD17C, ACAD10, BGN, ATP6V0D1, C19orf25, ADSS1, FMC1, HDHD5-AS1, BBS9, BSN-DT, CADPS2, CACTIN, CACYBP, PCOTH, CDCP2, CBX3, ACOT7, BMI1, BCAS4, ABHD6, BTG3,
CDCP1, ASPM, CEP290, ARMC3, ANKZF1, C1GALT1C1, SPACA9, C2orf15, ANKRD31, ARHGAP29, C9orf43, ADCY6, CASP8, ATP6V1F, CACNA1G, AMFR, ATP7A, CELSR2, ARC, CCDC78, ANTXR2, AXDND1, BFAR, DORIP1, ARMCX2,
DOCK8-AS1, ZNG1A, ALDH1A1, ACKR4, AGO3, MYG1, CDYL2, C1QBP, CCDC82, C12orf60, STUM, AGFG2, CCT6A3P, CDK15, ACVRL1, NAXD, BATF3, CIROZ, AGT, AIFM1, ANAPC16, ATP1A3, BIN1, CBX3P2, ACBD5,
CAPZA2, BMP2K, INAVA, CENPW, CARD19, ARPC4-TTLL3, BCL7A, ANKRD34B, CDK2AP1, ALMS1, ANG, CALCRL, C19orf44, CCDC134, ADCK1, BTN2A1, BACC1, ARL5C, ARHGEF26, ACSF2, AHSA2P, CEP192, RBIS, CD68, ACTMAP,
AZI2, C19orf53, CBX4, BHLHE41, CACNG4, CCT6A, ACCS, CBS, ATF7IP2, ABHD14B, CCDC8, ASCL1, ARRDC4, CDKN2B-AS1, C1S, ATP2A3, BOK, APC, GPAT3, CASS4, CCDC181, ABCB9, CCS, ATP8B1, APLP1,
CAMK1, ARMCX5-GPRASP2, ABHD15, CAMK2N2, AK9, CANT1, AP4M1, CATSPERE, CCKBR, B3GALNT2, ZNF22-AS1, CENPH, BCL2L1, AMBRA1, CDC42, CAMK1G, ZFTA, BNC1, BCL7C, C6orf118, CDC14B, CENPP, C2CD4A, ALDH9A1, BCAR1,
BRMS1L, AEBP1, CAT, ASPHD2, ARSI, ABCG4, ACBD4, ATG2A, APEH, AKIP1, ALX4, ANKS1B, CABIN1, ERG28, ABLIM2, ARHGAP19-SLIT1, C6orf62, SPOUT1, ACOT1, AK5, ADRB2, ADRA1D, CCSAP, CELSR1, ASPH,
CEBPB, ABCA9, APLF, ADAM17, AMDHD2, CCDC74A, BMP6, CCDC159, CCDC9, KNL1, C12orf57, ANO10, BAALC-AS2, ADCY2, CDH15, BLOC1S2, COQ8B, CENPQ, CALCB, CDK2, CDR2, CPLANE1, ANGPTL1, CCNB2, CALM2,
CAMK4, BAALC, ASNSD1, ADRM1, C21orf58, PAXX, APLP2, ATP6V0A2, ANKRD30BL, ARHGEF3, MISO1, ATP6AP1, ANXA7, ANKRD50, CCNG2, ACAD8, C9orf78, CCDC92, AP3B1, CCDC88C, POLR1G, CAGE1, CA5BP1, AIFM2, ADAMTS4,
ALDH1A2, ARL3, CAB39L, ARL8A, AZIN2, C19orf47, ADNP, CDH13, ABCA5, ANKRD29, CAPN7, CDC42SE1, SPMAP1, CCDC184, C5orf63, BAZ2A, ADGRG2, ADM5, ADGRD1, CDC42EP5, AUTS2, ACAA1, B3GLCT, CCNI2, ACRBP,
CEP126, CEP152, ATG5, CCDC117, C1orf122, CASP8AP2, CEP41, BCL3, AQR, AHI1, BLOC1S3, ANP32A, AP3M2, CALR3, CASC3, ABHD14A, AASDHPPT, AGTRAP, CDC20, BBS4, TSLIG2, ALKBH2, AP1G1, AVPR1B, CANX,
ADRA1B, CARD9, ARMH4, AFTPH, ANKAR, CD24, CFAP298, ANKLE2, CDK5RAP1, BPNT1, ARPC3, CCDC86, BEX1, BABAM2, ACYP1, ADAMTS9, CD8A, AP4B1, BCL11A, ABHD2, ARHGAP24, CDRT15P3, C10orf67, CECR7, CACNB2,
ANTXR1, BTF3L4, CCND1, ABCC1, ATXN7L1, CDH2, BAG3, ADM, CCDC180, ACSS2, CCDC175, CENPV, ANKRD36, ADAM11, ANKRD18DP, CDS1, ANKRD27, BCCIP, TEDC2, CCDC80, SELENOH, CCDC152, B3GNT9, C1orf159, BSN,
CCDC66, ATXN1L, CA11, C1orf53, ARMH3, C8orf82, ATRN, CEMIP, ADAMTSL4, DNAI7, BCAT1, BTF3, C9orf85, MIX23, CCRL2, C4orf33, ARPP19, AKAP8L, BZW2, ATP7B, RUSF1, APOM, INTS13, BEND5, ADGRE5,
ARL8B, ATR, CDC45, ADO, YWHAH-AS1, BUD31, AMZ2, ILRUN, ABCA2, ACTR1A, CD58, CDCA5, ALDH2, AOX1, C14orf119, BTBD2, CCNF, ANXA1, CCDC97, ADARB1, ATP8B3, ACIN1, ABHD3, ATP6V0A1, ACVR1C,
BNIP3, ANKRD46, ABLIM3, CELF1, CFAP90, ANKRD45, WASHC3, CDC25B, C10orf88, ANKRD49, CAND2, CDK5, ADIPOR1, ALDH1A3, AVPI1, CCZ1B, AS3MT, BTBD6, ACP1, CDC25A, CDK8, ALAD, ADH5, ARHGAP33, BOLL,
POPDC1-AS1, ALDOC, ARPC2, C4orf46, B4GALNT3, C1orf56, C18ORF21, CD99L2, ANAPC7, AKR1A1, BHLHE22, AFF4, CDCA3, CCDC107, ANO5, BIRC6, ATG14, ARSD, CD34, ABI3, CCDC62, ATF2, CADPS, ACSL6, ABHD10,
BTBD10, BCOR, ANKRD36BP2, HOATZ, BAK1, AVPR1A, ACP6, AP1S3, MTRFR, C11orf96, GOLM2, ALDH1L1, ARHGAP44, ANGPTL4, CDH6, CASD1, APOBEC3B, ATAD3B, ASAP1, CFAP206, CCDC144CP, ATP9B, CBX2, CACNA1A, CENPO,
APOOL, ABCA3, CACNA2D1, ACOT13, ANAPC10, ASAP3, CD81, ADISSP, ARRDC3, C10orf95, ARID4B, CELF6, BRK1, CEP55, B3GNT4, CD274, COA8, CATSPERT, CABLES2, BCL2L12, CDC23, AIMP1, ANKRD16, MOSMO, AAGAB,
ASCC1, C22orf23, CD1D, C5orf34, CD47, BMS1P4, ATP1B2, ATP6V1E1, ADD3, ABCB8, BMERB1, ARG2, ACAD9, BBLN, ABCF3, BDP1, BHLHE40, ANKFY1, RNF32-DT, ACOT8, CAV1, C9orf50, METTL26, AP2B1, ACER3,
AQP1, CDC42EP1, ALG10, CBX1, SVBP, CDHR1, ATP1A1-AS1, CBY1, ACTG1, CBX7, AP4E1, HIKESHI, ANKMY2, CARHSP1, B3GALT2, CDC73, ARMCX4, BMPR1A, ATP5PO, AARD, C1QTNF4, ARHGAP17, CCDC112, ATXN10, ARSB,
BCAP29, CCNT2, CCDC83, BTC, ANAPC15, CCND3, CCT6B, ACAD11, CDKL4, CELF5, BATF2, CDK6, ACTR10, APPL1, B4GALT7, NCBP3, CAPZB, BORCS7, ARID5A, EPCIP-AS1, PALM2AKAP2, C17orf100, ARID3C, CDC42EP3, ACADM,
BBS7, CCDC74B, CENPM, AKT2, ATP5MC3, ACBD3, AGFG1, YJU2, ACTR5, BCL11B, AIFM3, B4GALT2, C1QTNF6, AHCYL1, ADD1, ARHGEF18, ANKRD10, ACTR3, CDKL3, SGF29, BTN2A3P, ALS2CL, ATP6V1D, ADORA1, ADGRG6,
CAP1, APOL6, CCDC126, CDC26, ARRDC2, CENPA, GPRASP3, DNAAF8, CACFD1, ADAMTS7, ARID1B, CELF4, BTBD3, BARHL2, CEND1, GATD3, CDC42SE2, ARPIN, BRCA2, CASP2, ATN1, B2M, AP1M1, CD46, FNDC11,
ARID1A, CDC42BPB, ATG101, ACTR6, ATXN7L3, ATP5MC2, ART3, AURKAIP1, ANKRD13B, AP5S1, ARHGAP1, ATL2, CBR3, B3GNT2, BNC2, DGLUCY, AUP1, CCDC186, ARHGAP21, ARHGAP10, ABCA8, ANXA11, ARL4D, BTRC, AQP9,
B3GAT2, BTBD8, ATG12, CCDC167, AQP11, CDK5R1, ASS1, DCPH1, AIRE, A4GALT, BARD1, ADAR, BCS1L, APCDD1L, CEP15, ABHD1, ARFGAP1, AKAP11, CELSR3, ATG4C, C21orf91-OT1, ALKBH4, DIPK2A, QNG1, CAPZA1,
ATF7, CAPN5, CD59, BHLHA9, CD2AP, CA13, B4GALT4, AFF2, ACADL, RMP64, AP3M1, CCNT1, ADM2, CDKN3, ADGRD2, C8orf76, ARL1, CACNA1C, CCDC73, C14orf93, ANAPC2, ATXN7L2, CAMSAP2, BIVM, C11orf71,
ANKRD18B, MIR1915HG, ABCC4, ATP5PD, ASTN1, CA5B, CCDC47, CFAP210, AKT1S1, CD72, ASXL2, TOP6BL, CDON, ACAA2, ARL15, CDK20, PKD1L1-AS1, CDIPT, CCDC40, PGGHG, CDCA8, CFAP418, LINC02913, ASCL2, CDCA7L,
CCDC106, C22orf46P, ATG7, ALG2, CCDC14, APC2, ARID5B, KASH5, ARHGEF39, C17orf58, ACE, ABCB10, ATP6V0B, CD164, CARD10, ACSM3, ALG12, TMEM121B, CCDC38, C16orf95, ANKRD13C, VSIR, SPRING1, BCL9L, AFAP1L1,
BAHD1, DEMA1, CDK18, CDK12, C2CD2, CDA, SPMIP4, CDIN1, CCDC146, C12orf71, CEP170B, ALPK1, BCL2L2-PABPN1, ACOX3, AKAP5, BCO1, MEIOC, AK8, C6orf52, BAMBI, ABHD13, CCDC148, ARHGEF12, AMACR, ARPC1A,
ATP6V0E1, ATP5MG, CADM2, CCDC71, AGBL4, CBLL1, ARHGAP31, ACTR1B, ATP6V1H, ATP5IF1, CARS1, APLN, CDPF1, CCT5, ANKRD53, C1GALT1, PGCKA1, ADPRHL1, BHLHA15, DMAC2L, ANKHD1-EIF4EBP3, BOLA3-DT, ATG4D, ARRB1, BRIX1,
ARRB2, ATP5PF, CAHM, ABCD3, CCDC28B, LIAT1, ADAMTS10, ATG10, ACOT9, AKAP10, BEND3, ZNG1C, AGBL5, AVEN, BRD1, CDK16, BCKDHA, CATSPER2P1, AKR1E2, BAD, ACOX1, CARNS1, RLIG1, ACBD7, C16orf46,
BCL9, CCDC34, CFAP65, ADAM32, BCL2A1, CDC16, CDKN2A, C12orf43, BZW1, ASL, BAG4, ARL10, ANKS1A, ALDH7A1, AGAP3, ACACA, CDK5RAP3, C11orf52, B9D2, ANKH, ARHGAP6, ARL6IP4, ARMCX1, BRD9, BPTF,
ACADSB, ARHGEF10L, CALB2, BLOC1S5-TXNDC5, ALKBH5, ALG13, AARS2, CDCA4, BORA, ASPHD1, B4GALT6, B3GNT5, ATF7IP, CDKN2C, AMDHD1, ARL2BP, C7orf57, CCDC136, CASP6, BTBD1, CCDC43, APPL2, BBIP1, ATIC, ODAD2,
ALG9, CSTPP1, BCL10, IRX2-DT, CEP350, ARHGAP11A, CAMK2N1, CBX8, NOCT, CCND2, ATAD2B, CEBPD, BMP2, C9orf163, CCAR1, CEP170, C5orf15, CCDC24, CCDC137, ABCA6, CCDC6, CCL2, AP1S2, BRWD3, ADAM19,
BLVRA, CEBPZ, ALKBH7, ANKRD33B, DEUP1, C19orf12, TIMM29, APOLD1, RAB5IF, ALDH5A1, BID, ATP6V1C1, ARIH2, ABCC6P1, SHLD1, ATP5PB, ADAMTS5, ARL4C, ARPC1B, MICOS13, AMOT, CARD8, ATAD3A, CFAP77, ARFRP1,
BTBD19, CACTIN-AS1, PAK6-AS1, ACTN2, AKAP7, ASNS, TRAPPC14, STMP1, ASAP2, C1QTNF3, CCDC140, APEX2, ANKRD12, CD2BP2, ALOX15P1, CCNB1, CC2D1A, AP2S1, CAST, ART5, BET1L, ARHGEF5, ADAM10, AASDH, AHR,
C21orf91, AGK, AGMO, ATP1B1, CFAP276, CALCA, GET3, BCL6, C20orf144, CCSER1, ATG16L2, AP2A1, BTN3A2, ARHGAP4, BCL2, RMC1, C3orf52, AP3S2, BMF, CFAP299, ANKRD9, DEPP1, ALG3, ADAP1, AGRN,
ADRA2C, TMEM132E-DT, BOP1, BUD13, CA14, BRMS1, ATP5MF-PTCD1, CENPBD1P, ARMC1, CAD, CDKN1C, ADCK2, BCKDK

Set: H3K4me3_fibroblast of skin of abdomen_hg19_2
